# sodium ion homeostasis

Organism: Homo sapiens
Source: Harmonizome dataset GO Biological Process Annotations 2015
Set type: biological process

Any process involved in the maintenance of an internal steady state of sodium ions within an organism or cell. (Gene Ontology, GO_0055078)

Genes (24):
AGT, AGTR2, ATP1A1, ATP1A2, ATP1A3, ATP1B1, ATP1B2, ATP1B3, C7, CYP11B2, CYP4A11, CYP4F12, CYP4F2, MC3R, NEDD4L, SCN7A, SCNN1A, SCNN1B, SCNN1G, SLC8A1, SLC9A1, TFAP2B, TMPRSS3, UPK3A

Link: http://amigo.geneontology.org/amigo/term/GO:0055078
